# lethal congenital contracture syndrome 2

Organism: Danio rerio
Source: Alliance of Genome Resources disease annotations
Evidence codes: IEA electronic annotation

A lethal congenital contracture syndrome that can be that has material basis in homozygous mutation in the ERBB3 gene on chromosome 12q13.

Associated genes (2):
- erbb3b (erb-b2 receptor tyrosine kinase 3b): implicated via orthology, IEA based on ERBB3 (Hsa)
- erbb3a (erb-b2 receptor tyrosine kinase 3a): implicated via orthology, IEA based on ERBB3 (Hsa)

Identifier: DOID:0060560
Synonyms: LCCS2; multiple contracture syndrome, Israeli-Bedouin type; multiple contracture syndrome, Israeli Bedouin type A
Parent terms: is a lethal congenital contracture syndrome
